Organism: Rattus norvegicus
Source: Gene Ontology annotations
Aspect: molecular function
Evidence codes: IDA direct assay; IEA electronic annotation; ISO sequence orthology

Genes annotated directly (3):
- Clec4g (C-type lectin domain family 4, member G): enables, IEA; ISO
- Pfkl (phosphofructokinase, liver type): enables, IEA; ISO
- Slc2a5 (solute carrier family 2 member 5): enables, IDA PMID:26416735

Genes annotated directly: enables, ISO (4):
Khk, Pfkm, Aldob, Aldoa

GO term: fructose binding
Binding to the D- or L-enantiomer of fructose, the ketohexose arabino-hex-2-ulose.
Identifier: GO:0070061
Parent terms: is a monosaccharide binding
